Organism: Saccharomyces cerevisiae
Source: YeastEnrichr library GO Biological Process 2018
Set type: genes annotated to a Gene Ontology biological process

Genes (19):
- SRV2 (adenylate cyclase-binding protein)
- CLB5 (B-type cyclin CLB5)
- RHO5 (Rho family GTPase RHO5)
- TWF1 (twinfilin TWF1)
- BNR1 (formin BNR1)
- BNI1 (formin BNI1)
- SSK2 (mitogen-activated protein kinase kinase kinase SSK2)
- CLB1 (B-type cyclin CLB1)
- SPA2 (Spa2p)
- CDC5 (polo kinase CDC5)
- CLB3 (B-type cyclin CLB3)
- PEA2 (Pea2p)
- BUD6 (formin-mediated actin nucleation enhancer)
- SSK1 (mitogen-activated protein kinase kinase kinase SSK1)
- CLB4 (B-type cyclin CLB4)
- LAS17 (actin-binding protein LAS17)
- CLB2 (B-type cyclin CLB2)
- CDC28 (cyclin-dependent serine/threonine-protein kinase CDC28)
- AIP1 (Aip1p)

Gene list: positive regulation of cytoskeleton organization (GO:0051495)
